Organism: Drosophila melanogaster
Source: Gene Ontology annotations
Aspect: biological process
Evidence codes: IBA biological aspect of ancestor; IDA direct assay; IGI genetic interaction; IMP mutant phenotype; IPI physical interaction

Genes annotated directly (37):
- fw (furrowed): involved in, IMP PMID:23973164
- alien (alien): involved in, IMP PMID:17251548
- CSN7 (COP9 signalosome subunit 7): involved in, IMP PMID:17251548
- Bap170 (Brahma associated protein 170kD): involved in, IMP PMID:18573871
- CSN5 (COP9 signalosome subunit 5): involved in, IMP PMID:17251548
- Mlf (Myelodysplasia/myeloid leukemia factor): involved in, IMP PMID:22411814; IMP PMID:28742844
- otu (ovarian tumor): involved in, IDA (has input Sxl) PMID:40215271
- sicily (severe impairment of CI with lengthened youth): involved in, IMP PMID:23509070
- Nasp (Nuclear autoantigenic sperm protein): involved in, IMP (has input FB:FBgn0001199; has input FB:FBgn0001200) PMID:36930688
- DnaJ-1 (DnaJ-like-1): involved in, IMP PMID:28742844
- Usp47 (Ubiquitin specific protease 47): involved in, IGI with slbo PMID:10949024
- CSN4 (COP9 signalosome subunit 4): involved in, IMP PMID:17251548
- trsn (translin): involved in, IMP PMID:17028328
- shf (shifted): involved in, IMP PMID:15691765
- Tob (Transducer of ERBB2): involved in, IDA (has input orb2) PMID:24523662
- Sgt1 (suppressor-of-G2-allele-of-skp1): involved in, IMP PMID:19131964
- Hipk (Homeodomain interacting protein kinase): involved in, IMP PMID:19088090
- CG5808 (uncharacterized protein): involved in, IDA (has input Cul1) PMID:40384934
- aph-1 (anterior pharynx defective 1): involved in, IMP (has input Psn) PMID:12660785
- Cnx99A (Calnexin 99A): involved in, IMP PMID:28326013
- ric8a (ric8a): involved in, IMP PMID:16228012
- orb2 (orb2): involved in, IDA (has input Tob) PMID:24523662
- Sxl (Sex lethal): involved in, IDA (has input ci) PMID:16207758
- da (daughterless): involved in, IDA PMID:29687780; IMP PMID:29687780
- Usp14 (Ubiquitin specific protease 14): involved in, IMP PMID:38563731
- CSN8 (COP9 signalosome subunit 8): involved in, IMP PMID:17251548
- tws (twins): involved in, IDA PMID:21987638; IMP PMID:21987638
- ntc (nutcracker): involved in, IMP PMID:21529711
- lwr (lesswright): involved in, IMP PMID:28195188
- Mhc (Myosin heavy chain): involved in, IMP PMID:22496423
- Hap40 (Huntingtin-associated protein 40 kDa): involved in, IPI with htt PMID:35853002
- syd (sunday driver): involved in, IMP (has input Diap1) PMID:33022230
- CSN6 (COP9 signalosome subunit 6): involved in, IMP PMID:17251548
- 14-3-3zeta (14-3-3zeta): involved in, IDA PMID:16943323; IMP PMID:16943323
- crb (crumbs): involved in, IMP PMID:22105348
- CSN1b (COP9 signalosome subunit 1b): involved in, IMP PMID:17251548; IBA
- CSN3 (COP9 signalosome subunit 3): involved in, IMP PMID:17251548

Genes annotated directly: involved in, IBA (7):
Hsp83, CG7945, CSN1a, Mul1, stv, CG9922, Cdc37

GO term: protein stabilization
Any process involved in maintaining the structure and integrity of a protein and preventing it from degradation or aggregation.
Identifier: GO:0050821
Synonyms: positive regulation of protein stability; protein stabilisation
Parent terms: is a regulation of protein stability
